# PMC9246109-pbio.3001682.s004.xlsx-deseq TypeIIIvsE4 up-Type III Arrested Versus E4 Up-Regulated

Organism: Homo sapiens
Source: Enrichr library Rummagene signatures
Set type: gene sets mined from supplementary tables of open-access papers
Resource: https://rummagene.com/

Labelled up (97):
TRIM51G MBD3L2B TRIM43B THAP12 H4C1 H4C2 TMEM107 ZNF91 MAP1B H4C14 MED26 TRIM49C GADD45A FBXW7 GDF15 TRIM64B H4C12 AKAP17A CT45A5 CT45A3 CT45A9 CT45A2 TRIM77 CYP51A1 H4C6
SH3D19 ARHGAP10 APOE H4C9 RFPL4A RFPL1 TRIM64 MDM2 ZNF729 SLC34A2 RFPL3 CPM H4C3 H4C16 H2AC4 STK17B CT45A10 H2BC5 TRIM49 CT45A6 UBE2S CNFN ID2 CT45A8 RFPL4AL1
BTG1 FOSB MBD3L2 CT45A1 RPS3A DBR1 ZNF107 IFNGR2 MBD3L3 TGFBR3L TRIM43 FTH1 TRIM64C GADD45B SULF2 H4C8 H4C4 TRIM51 AKAP17BP H4C15 RDH10 H4C11 PARP16 TRIM49D1 LRP6
H2BC11 H4C13 H4C5 TMEM160 PMAIP1 IRAG2 ZNF208 MBD3L4 H2BC13 RFPL2 CT45A7 B2M COPRS TRIM49D2 MBD3L5 TRIM49B NPTX2 ZNF99 BEST1 ARC RHOXF1 H2AC8

Study: PMC9246109
